Neuroinflammatory Diseases
Homo sapiens, Comparative Toxicogenomics Database

Identifier: MESH:D000090862

Marker or mechanism genes (10):
- AIFM1 (apoptosis inducing factor mitochondria associated 1): PMID 34453990
- CYBA (cytochrome b-245 alpha chain): PMID 34453990
- CYBB (cytochrome b-245 beta chain): PMID 34453990
- FFAR2 (free fatty acid receptor 2): PMID 34453990
- FFAR3 (free fatty acid receptor 3): PMID 34453990
- HCAR3 (hydroxycarboxylic acid receptor 3): PMID 34453990
- IL1B (interleukin 1 beta): PMID 34453990
- NCF1 (neutrophil cytosolic factor 1): PMID 34453990
- TLR4 (toll like receptor 4): PMID 34808223
- TNF (tumor necrosis factor): PMID 34453990
